Disease: immunodeficiency 34
Species: Rattus norvegicus
Database: Alliance of Genome Resources disease annotations
Description: A phagocyte bactericidal dysfunction characterized by impaired respiratory burst in all types of phagocytes and increased susceptibility to infection by poorly virulent mycobacteria that has material basis in hemizygous mutation in the CYBB gene on chromosome Xp21.1-p11.4.
Identifier: DOID:0112000
Synonyms: AMCBX2; Atypical Mycobacterial Infection, Disseminated, X-Linked 2; Atypical Mycobacterial Infection, Familial Disseminated, X-Linked 2; IMD34; X-linked familial atypical mycobacteriosis 2; X-linked immunodeficiency 34, mycobacteriosis
Parent terms: is a X-linked recessive disease; is a phagocyte bactericidal dysfunction; is a Nontuberculous Mycobacterium Infections
Evidence codes: IEA electronic annotation

Associated genes (1):
- Cybb (cytochrome b-245 beta chain): implicated via orthology, IEA based on CYBB (Hsa)
